# positive regulation of the force of heart contraction

Organism: Gallus gallus
Source: Gene Ontology annotations
Aspect: biological process
Evidence codes: IEA electronic annotation

Any process that increases the force of heart muscle contraction.

Genes annotated directly (3):
- MYL2 (myosin, light chain 2, regulatory, cardiac, slow): involved in, IEA
- NOS1 (nitric oxide synthase 1): involved in, IEA
- RYR2 (ryanodine receptor 2): involved in, IEA

Identifier: GO:0098735
Parent terms: is a regulation of the force of heart contraction
